Disease: xeroderma pigmentosum
Species: Rattus norvegicus
Database: Rat Genome Database disease ontology annotations
Description: A syndrome that is characterized by a deficiency in the ability to repair ultraviolet damage that has material basis in autosomal recessive inheritance of DNA repair.
Identifier: DOID:0050427
Synonyms: Kaposi's disease; Kaposi disease
Parent terms: is a autosomal recessive disease; is a pre-malignant neoplasm; is a pigmentation disease; is a syndrome; is a photosensitivity disease; is a Skin Abnormalities; is a Genetic Skin Diseases; is a DNA Repair-Deficiency Disorders
Child terms with annotated genes: XFE progeroid syndrome (2); xeroderma pigmentosum group A (2); xeroderma pigmentosum group C (2); xeroderma pigmentosum group D (2); xeroderma pigmentosum group E (1); xeroderma pigmentosum variant type (1); xeroderma pigmentosum group F (1); xeroderma pigmentosum group G (1); xeroderma pigmentosum group B (1); De Sanctis-Cacchione syndrome (1)
Evidence codes: ISO sequence orthology; ISS sequence or structural similarity

Genes annotated directly (11):
- Ddb1 (damage-specific DNA binding protein 1): ISO PMID:22824526
- Ercc5 (ERCC excision repair 5, endonuclease): ISO PMID:22824526
- Tp53 (tumor protein p53): ISO from GAD PMID:15118671
- Ercc2 (ERCC excision repair 2, TFIIH core complex helicase subunit): ISO from ClinVar PMID:10447254; ISO PMID:7849702
- Polh (DNA polymerase eta): ISO from ClinVar PMID:10398605; ISO from CTD PMID:22745795
- Ercc4 (ERCC excision repair 4, endonuclease catalytic subunit): ISO from ClinVar PMID:20221251; ISO PMID:22824526; ISO PMID:8797827
- Ercc3 (ERCC excision repair 3, TFIIH core complex helicase subunit): ISO from ClinVar PMID:16550608; ISO PMID:16947863; ISO PMID:22824526
- Xpa (XPA, DNA damage recognition and repair factor): ISO from ClinVar PMID:1372103; ISO from GAD PMID:15118671; ISO PMID:2234061; 2 more
- Terf2 (telomeric repeat binding factor 2): ISS from MouseDO
- Ddb2 (damage specific DNA binding protein 2): ISO from ClinVar PMID:26580448 | susceptibility, ISO PMID:8798680
- Xpc (XPC complex subunit, DNA damage recognition and repair factor): ISO from ClinVar PMID:10766188; ISO PMID:22824526; ISO from CTD PMID:24084170; 1 more

Further genes annotated to more specific terms (3):
Ercc1 Ercc6 Msh6
